Organism: Rattus norvegicus
Source: Rat Genome Database disease ontology annotations
Evidence codes: ISO sequence orthology

Genes annotated directly (1):
- Tnpo2 (transportin 2): ISO from OMIM; ISO from ClinVar PMID:25741868

Disease: intellectual developmental disorder with hypotonia, impaired speech, and dysmorphic facies
An autosomal dominant intellectual developmental disorder that is characterized by global developmental delay with impaired intellectual development and poor or absent speech, hypotonia, ophthalmologic abnormalities, and nonspecific dysmorphic features, and that has material basis in heterozygous mutation in the TNPO2 gene on chromosome 19p13.
Identifier: DOID:0081262
Synonyms: IDDHISD; TNPO2-related condition
Parent terms: is a autosomal dominant intellectual developmental disorder; is a Facies; is a Language Development Disorders; is a Muscle Hypotonia
